thyroid hormone generation
Sus scrofa, Gene Ontology annotations

The formation of either of the compounds secreted by the thyroid gland, mainly thyroxine and triiodothyronine. This is achieved by the iodination and joining of tyrosine molecules to form the precursor thyroglobin, proteolysis of this precursor gives rise to the thyroid hormones.

Identifier: GO:0006590
Parent terms: is a thyroid hormone metabolic process
Aspect: biological process
Evidence codes: IBA biological aspect of ancestor; IDA direct assay; IEA electronic annotation; ISS sequence or structural similarity

Genes annotated directly (4):
- TG (thyroglobulin): involved in, IDA PMID:11082042; IDA PMID:12387814; IBA; IEA
- TPO (thyroid peroxidase): involved in, IDA PMID:12387814; IEA; IBA
- CTSK (cathepsin K): involved in, ISS; IEA
- CPQ (carboxypeptidase Q): involved in, IBA

Genes annotated directly: involved in, IEA (4):
DUOX1 DUOX2 SLC26A7 SLC5A5
